Organism: Homo sapiens
Source: Enrichr library Rare Diseases AutoRIF Gene Lists
Set type: genes associated with a disease
Resource: https://amp.pharm.mssm.edu/geneshot/

Genes (24):
- STAT5B (signal transducer and activator of transcription 5B)
- OBSL1 (obscurin like cytoskeletal adaptor 1)
- COIL (coilin)
- IGF1R (insulin like growth factor 1 receptor)
- BRCA2 (BRCA2 DNA repair associated)
- RFX7 (regulatory factor X7)
- INSR (insulin receptor)
- CCDC8 (coiled-coil domain containing 8 subunit of 3M complex)
- PHKB (phosphorylase kinase regulatory subunit beta)
- HDAC4 (histone deacetylase 4)
- FBXW8 (F-box and WD repeat domain containing 8)
- FANCA (FA complementation group A)
- ANKRA2 (ankyrin repeat family A member 2)
- XRCC4 (X-ray repair cross complementing 4)
- GAN (gigaxonin)
- SHBG (sex hormone binding globulin)
- DNA2 (DNA replication helicase/nuclease 2)
- CRIPT (CXXC repeat containing interactor of PDZ3 domain)
- IGF1 (insulin like growth factor 1)
- CUL7 (cullin 7)
- HDAC5 (histone deacetylase 5)
- IGF2 (insulin like growth factor 2)
- RFXANK (regulatory factor X associated ankyrin containing protein)
- RFX5 (regulatory factor X5)

Set: Three M syndrome
